Organism: Danio rerio
Source: Alliance of Genome Resources disease annotations
Evidence codes: IEA electronic annotation

Associated genes (2):
- l1cama (L1 cell adhesion molecule, paralog a): implicated via orthology, IEA based on L1CAM (Hsa)
- l1camb (L1 cell adhesion molecule, paralog b): implicated via orthology, IEA based on L1CAM (Hsa), L1cam (Rno)

Disease: X-linked congenital hydrocephalus
A congenital hydrocephalus that has material basis in homozygous mutation in the L1CAM gene on chromosome Xq28. Additional features include stenosis of the aqueduct of Sylvius, adducted thumbs, spastic paraparesis and impaired intellectual development.
Identifier: DOID:0070686
Synonyms: HSAS; HSAS1; HYCX; hydrocephalus due to aqueductal stenosis; hydrocephalus due to congenital stenosis of aqueduct of sylvius; hydrocephalus, X-linked
Parent terms: is a congenital hydrocephalus; is a X-linked recessive disease
